proteasome core complex
Xenopus tropicalis, Gene Ontology annotations

A multisubunit barrel shaped endoprotease complex, which is the core of the proteasome complex.

Identifier: GO:0005839
Synonyms: macropain
Parent terms: is a intracellular protein-containing complex; is a catalytic complex; part of proteasome complex
Child terms with annotated genes: proteasome core complex, alpha-subunit complex (7); proteasome core complex, beta-subunit complex (3)
Aspect: cellular component
Evidence codes: IBA biological aspect of ancestor; IEA electronic annotation

Genes annotated directly (1):
- psmb1 (proteasome subunit beta 1): part of, IEA; IBA

Genes annotated directly: part of, IEA (17):
psma1, psma2, psma3, psma4, psma5, psma6, psma7, psmb11, psmb2, psmb3, psmb4, psmb5, psmb6, psmb7, psmb7.2, psmb8, psmb9
